Organism: Mus musculus
Source: Enrichr library WikiPathways 2016
Set type: genes taking part in a curated pathway
Resource: http://www.wikipathways.org/index.php/Download_Pathways

Genes (16):
Acadl Acadm Acads Acadvl Acsl1 Acsl3 Acsl4 Cpt1a Cpt2 Scp2 Eci1 Ehhadh Hadh Hadha Pecr Slc25a20

Gene list: Mitochondrial LC-Fatty Acid Beta-Oxidation Mus musculus WP401
